Organism: Homo sapiens
Source: Harmonizome dataset HPO Gene-Disease Associations
Set type: phenotype
Association: gene-phenotype associations by mapping disease genes to disease phenotypes
Measurement: association by data aggregation

Genes (24):
ALDOB, ATP7B, CLCN5, COA5, COX10, COX14, COX20, COX6B1, CTNS, EHHADH, ETFA, ETFB, ETFDH, FAN1, FASTKD2, GATA6, HNF1B, PET100, SLC16A12, SLC2A2, SLC34A1, SLC5A1, SLC5A2, TACO1

Gene list: abnormality of urine glucose concentration
An abnormality of the concentration of glucose in the urine. (Human Phenotype Ontology, HP_0011016)
Link: http://compbio.charite.de/hpoweb/showterm?id=HP:0011016
